# zinc ion import across plasma membrane

Organism: Gallus gallus
Source: Gene Ontology annotations
Aspect: biological process
Evidence codes: IBA biological aspect of ancestor; IEA electronic annotation

The directed movement of zinc(2+) ions from outside of a cell, across the plasma membrane and into the cytosol.

Genes annotated directly (3):
- SLC39A11 (solute carrier family 39 member 11): involved in, IBA; IEA
- SLC39A8 (solute carrier family 39 member 8): involved in, IBA; IEA
- SLC39A6 (solute carrier family 39 member 6): involved in, IBA; IEA

Genes annotated directly: involved in, IBA (4):
- SLC39A10 (solute carrier family 39 member 10)
- SLC39A12 (solute carrier family 39 member 12)
- SLC39A3 (solute carrier family 39 member 3)
- SLC39A5 (solute carrier family 39 member 5)

Identifier: GO:0071578
Synonyms: zinc II ion plasma membrane import; zinc II ion transmembrane import; zinc import; zinc ion import into cell; zinc uptake
Parent terms: is a zinc ion transmembrane transport; is a inorganic cation import across plasma membrane
